Organism: Rattus norvegicus
Source: miEAA, GO Annotations indirect mature

microRNAs (3):
- rno-miR-215
- rno-miR-27a-3p
- rno-miR-292-5p

microRNA set: negative regulation of endoplasmic reticulum stress-induced neuron intrinsic apoptotic signaling pathway (GO:1903382)
